WIP5 (AT1G51220) (part 1 of 2)
Arabidopsis thaliana, AGRIS AtRegNet

DAP-seq targets, PMID 27203113 (3179):
CKX3, AT1G32520, AT2G41890, SYP61, GOS11, GolS4, AT2G27520, AT4G14060, PKP-BETA1, EMB2794, A/N-InvB, ATA1, AT2G27060, CIP4.1, AT1G35050, AT2G10770, CK1, PGK1, AT4G30180, AT1G63240, AT3G06880, AT1G11470, AT1G65220, CHR1, PAP16,
AT5G19570, AT3G26240, TBL35, AT4G30730, AT3G58600, sks4, AT3G28760, AT5G52882, AO1, AT3G60670, GGR, AT5G47400, AT3G61280, AT1G52470, RRP45a, ACS11, AT2G24310, AT3G20610, AT3G51057, AT4G32870, TPK2, EMB2773, AT1G36110, POP1, DRP5A,
AT4G08109, AT1G33950, AT5G28523, AT1G54020, bZIP1, AT1G31920, HDA18, GSTU5, AT5G20160, AT2G25590, AT5G67340, AT3G61820, AT3G29120, AT2G24615, AT1G79240, CLC-D, AT1G78780, AT2G02670, AT1G47497, AT2G42930, CPK13, IAA19, FaTA, AT1G79090, AT1G80890,
AT2G13090, NAC057, PAP8, MOS1, AT1G34420, RKD3, AT5G52890, AT5G24710, AT1G21630, BS1, AT3G12940, PDF1.4, LAC17, AT1G78810, HEC3, AT5G41770, AT1G58220, ARC5, NdhM, AT1G74680, AT5G18900, AT5G66310, AT2G43745, AT5G05960, AT2G14880,
AT2G20690, AT4G32950, AT3G06870, AT3G52990, PSD3, BRCA1, AT2G43280, AT3G31910, XI-I, AT5G49420, AT1G73240, AGO4, AT4G27900, AT4G20450, AT1G76954, DEG3, AT1G50330, AT5G55980, AT3G03580, AT5G27895, AT2G04300, AT2G21840, AT4G14090, AT3G02420, AT3G58430,
AT1G60060, AT1G08440, CAK4, CUC3, AT5G35470, AT5G28698, RHA2A, PFC1, ZFWD1, AT1G52950, AT1G67148, AT1G59740, GAUT6, VAMP713, CRF3, AT4G23590, RHS13, SHT, AT5G04010, AT5G52050, TBL9, AT4G28420, SKS2, SYP71, IDD4,
AT1G61670, AT4G21902, AT2G10000, AT1G30455, AT2G43160, AT3G15470, AT5G28821, TOP1ALPHA, ARV1, NADP-ME2, MEE53, ETT, AT3G42050, AT5G54095, NRT2.3, NF-YA4, AT1G73860, AT1G05040, AT1G77370, RSL2, AT1G67455, AT2G40815, AT1G29450, AT4G14600, KEA4,
AT2G29452, AT4G29103, RAD52-2, AT1G67640, PFS2, CYP98A9, RP1, LCR60, AT2G03240, AT3G09470, CYP71A21, iqd8, AT1G31990, GSL04, AT3G27050, SSL1, MAKR6, AT2G30460, AT2G17500, AT4G11030, AT5G59330, ABCA4, AT1G05577, AT4G39720, AT3G45253,
GAD3, AGP10, AT5G52430, EXL3, AT1G51620, AT2G37730, AT5G02700, AT1G02460, AT1G01840, EXPA6, AGL52, AT5G02910, AGL72, AT1G10120, AT1G12570, AT4G08630, AT2G02570, ZDS, AT3G58820, AT3G15010, AT3G25826, STP11, KAO2, RGTA1, AT5G55400,
BCDH BETA1, AT2G07220, HK5, AT5G02960, HB23, EXO70A1, AGL55, AT5G06330, AT1G80020, AT3G48344, AT3G13350, AT4G06598, AT2G07070, NUP1, AT4G39170, AT3G60245, AT1G42580, AT2G06290, PAA1, AT5G36210, FATB, AT4G20460, SNRK2.5, AT3G28410, PRPL28,
MYB55, AT5G09890, AT1G06930, AT1G70782, bZIP70, AT3G04850, AT4G19570, GT2, AT5G26970, NQR, AT5G24610, AT1G53600, AT1G42450, AT1G34160, LBD38, AT5G24940, NUDT5, AT3G60370, AT2G17930, NF-YB2, OFP4, LAC8, AT1G70780, AT1G79245, AT1G68810,
AT1G70550, CLPC1, PID, CGA1, AT5G25330, AT5G01870, AT4G30130, AT1G26730, AT1G53210, CSY1, NAS4, AT3G48080, AT1G24160, AT1G71950, AT3G56460, AT3G60070, DI21, LBD40, AT2G24660, AT5G63380, AT2G34585, AT2G18570, AT2G16895, AT5G57370, AT4G12540,
CP33, AT1G69710, AT1G80620, AT4G21640, AT1G80380, AT1G27008, GRP17, CKX1, AGP19, PTAC12, LACS9, AT5G67488, AT3G11591, NPSN12, AT1G76270, AT4G08345, AT3G59765, AT2G36980, NPH4, NRP2, NUDX19, AT2G20816, AT3G55780, AT3G25700, PCN,
GATA27, AT5G62730, AT5G55100, AT3G26115, AT3G11960, AT5G59540, CYCP4;3, AT4G12275, RLP14, AT3G47400, AT5G18090, AT2G30530, AT5G61680, AT1G01500, AT5G22450, EFR, AT4G34450, MRL1, AT3G53100, AT5G60050, AT1G32290, EMB1144, AT3G60790, AT1G63730, AT1G23280,
AT4G02900, CYP705A24, AT1G67856, AT5G25930, SBT4.12, AT4G32560, AT4G23950, AT1G49940, AT4G32900, AT2G05340, GRF9, THO2, AT3G45755, AT4G02541, AT1G63535, AT5G20820, AT1G33743, HP6, AT3G09010, AT3G44710, NIK2, ABCA1, PEPKR1, AP3, AT1G06590,
REV, AT3G44980, AT1G61840, AT4G08039, AT3G32925, VLN4, ROC7, AT1G27280, AT3G43431, AT1G26218, AT4G15960, LYK4, LCR15, PRE1, AT1G20680, ASA2, AT1G66130, AT5G18450, AT3G27325, AT2G37510, GSL12, AMT1;2, MIZ1, AT3G28610, AT3G55520,
KT5, AT5G49920, AT2G05060, GH9B6, AT2G24040, FDM5, AT3G02290, AT1G17970, AT5G35180, SEC1B, 2-Cys Prx B, ABCG32, SHY2, AT2G03550, AT1G52942, AT2G35920, NRPB7, AT2G05510, BGLU19, AT4G30470, AT3G52390, PAP13, AT3G43710, AT4G07390, PPD6,
AT1G33855, GLR1.3, AT2G46420, AT5G57580, AT1G55690, AT5G02690, ATCHX13, AT1G11850, AT5G21005, TPPG, PHOS32, MEMB11, AT5G21080, AT5G66260, NG1, AT5G33386, AT3G60340, AT4G16180, NAP1;4, AT4G35530, AT5G63370, PS2, PAP18, AT1G16520, AT1G65032,
AT3G41761, PUM8, AT5G63120, AT5G28235, AT2G40390, AT3G02340, AT5G19050, CYCA1;2, AT1G74800, CDKC2, AT3G20490, BSMT1, CCT, AT3G27150, PANK2, AT3G61500, AT2G35215, MLP168, AT3G26460, EMB2107, AT3G25840, AT5G48655, AT5G40300, AT3G27328, AT5G09345,
AT4G31355, FWA, AT1G72416, AT1G36360, EMB2756, NRPD1A, SRO3, AT5G33075, AT3G55080, SAP130a, MYB70, AT3G27327, HSBP, AT1G26180, AT4G17910, AT2G27900, AT3G58060, AT2G21640, SIR, AT1G08760, AT3G53580, TOC75-IV, GPT2, AT3G19800, AT4G14520,
AT2G33435, AT1G44020, AT4G30030, SAR1, AT4G35270, ACP4, AT3G50520, AT4G31410, SDH4, VIP4, LCL1, TCP5, AT1G60200, AT5G56400, AT5G07020, AT4G38225, AT5G10660, AT2G27315, BETA-OHASE 1, RHS6, AT5G66430, AT4G26980, HB27, AT4G12617, ZIP4,
LTI78, WOX11, PUB29, PUM1, AT1G22000, DAA1, AT2G16840, RLK4, AT5G02210, AT3G28780, GYRB1, AT3G47800, AT3G13594, AT3G61700, AT4G07812, AT2G41930, AT4G26190, EDS16, EPF1, RBL13, AT3G04150, BETA-UP, AT3G25080, AT5G57100, AT1G28030,
AT5G04980, CYP71, AT3G19880, AT4G33150, AT1G06515, MDAR4, FH3, AT5G40180, LCR45, AT1G45010, PLDDELTA, AT2G14110, AT1G27385, AT1G77746, BBX17, AT4G14805, MLO7, ABCA5, AT5G45240, PDLP1, AT5G60990, RH39, AT5G65950, AT3G20200, AT5G37620,
AT5G66470, POLGAMMA2, AT4G16267, AT1G78140, CYP705A5, AT4G05460, AT1G04570, BETA-VPE, AT5G16500, AT1G55770, AT5G10960, AT5G43570, AT5G53850, AT5G26130, EIF2 GAMMA, BHLH101, AT1G32360, AT5G33402, AT3G53560, SDT, XYP2, AT1G65875, NET1D, IQD31, AT2G34580,
AT2G04063, AT4G10400, AT5G09940, AT1G29710, GTL1, PBC2, COBL8, AT4G06474, AT4G08910, SQE2, AT3G19920, TIL1, AT1G77520, AT5G54930, AT3G01130, EMB2423, AT3G17675, ATL8, AT1G09410, CNGC6, TTA1, AT1G48422, AT1G60180, AT1G03720, RPN1A,
GDH3, AT1G35790, MYB48, AT3G62590, ROPGEF1, AT5G35066, RFC2, AT2G17490, APRR2, TGG3, AL7, ILP1, RPS10, SEOR1, AT2G42330, ABCG8, FIS1B, AT1G76994, KEA2, AT1G22850, CNBT1, CUC2, AT1G27670, AT1G32585, AT1G63190,
AT5G38930, AT1G31220, AT5G64880, AT4G17908, AT5G20580, BZIP61, AT1G62500, AT2G22610, AT1G69828, AT3G11620, AT1G77600, AT1G75510, G6PD3, AT1G09680, LYM2, AT1G74730, AT5G14940, UBP18, AT2G03580, AT2G39160, OFP7, AT4G30940, AT4G00752, AT2G14810, AT4G18450,
AT1G67650, AT2G01680, AT4G22592, APG5, ABCG2, AT5G41491, AT5G01420, AT3G44610, AT5G21280, TLP-3, AT2G05110, AT1G77020, AT1G57906, ckl10, FBH3, RGF6, GN, JAL31, AT2G19910, GUT1, AT5G52930, PAP9, ING1, AT1G60080, PAM68,
AT3G57160, AT3G03680, AT4G10550, AT4G14615, AT5G59400, AT1G10640, AT2G28510, AT3G61370, SNM1, AT2G04925, U6-1, CYP71B25, AT5G45116, MSI3, AT1G33430, AT2G37400, CPK2, AT5G40270, SWEETIE, AT1G64710, PDIL1-3, AT1G78020, APS3, AT3G25715, AT1G51745,
AT3G16060, AT3G61420, SBT1.3, AT3G30510, TERT, emb1187, CPD, LOX6, COR314-TM2, AT5G11900, EXO70E2, TAR2, AT2G44735, AT3G25200, AT3G60328, AT5G16590, TOPII, COR27, TAF13, SETH5, AT4G37895, OTP80, AT3G57540, PDIL2-3, APC2,
AT5G23840, AT3G09690, AT1G12540, AT1G53410, AT5G57790, AT1G33320, SVL3, MIR863, WOX8, AT1G79640, AT1G40121, IBR3, AT5G07730, AT2G04510, NRPA1, AT3G45050, KUP11, DELTA-TIP, AGO2, AT3G28880, AT3G24490, AT2G33090, TPR14, AT2G21110, AT4G30770,
LAZ5, AT4G10370, TLL1, AT5G17150, UGT76B1, AT4G32915, AT5G40540, AT5G21070, AT5G50060, AT3G25150, AT4G14970, AT5G37240, AT2G34030, AT4G06609, AT3G30183, AT3G28810, SERK4, AT2G32235, AT3G13260, AT2G16586, ATB BETA, AT2G08986, AT5G22930, AT4G30820, AT1G67390,
AT1G01180, AT2G15910, AT5G18990, AT5G18180, AT1G27860, AT1G05350, AT3G25610, AT1G05060, AT2G21440, AT5G14520, AT2G24625, GRF4, AT5G35460, UBP7, AT2G46930, AOC2, AT3G24130, AT1G09910, AT4G25330, AT5G49430, AT1G47485, AT1G51440, PANK1, AT5G08580, AT3G45720,
AT3G51130, CRF2, AT5G09380, KCS2, AT4G22530, CPK16, SFP1, TMT2, IRX1, DEL2, PDF1.3, AT4G33550, HCF101, AT2G04860, AT4G08765, AT2G39960, NIMIN1, AT3G30711, AT4G11860, AT5G45290, AT5G09760, AT1G19690, SMC3, ARPN, RLP1,
AT2G48060, CYP96A2, AT5G47830, WRKY58, AT5G56240, AT4G17810, MYB87, AT5G47310, AT4G22740, AT3G07522, BCAT-2, IQD30, IMPA-6, NFD5, GOS12, AT1G04425, PAL1, SIP1A, AT4G30400, AT2G33370, AT1G37010, AT4G04290, MYB68, AT5G59130, RING,
AT1G35110, AT3G49160, PIN1, CYCD3;1, AT5G65000, AT1G69730, AT2G17150, CYCA2;1, AT2G46940, AT5G37570, AT5G15740, AT3G09915, AT1G52696, MEE5, AT3G07150, AT5G41320, AT1G04090, SDN3, AT5G15110, AT2G43795, AT4G04601, AT4G34290, HAM1, AT1G68360, VFB1,
ILL6, AT5G15050, XYL4, FdC1, AT1G56520, AT5G46970, AT5G18420, AT1G16650, ABCC12, AT5G44418, NOF1, NF-YA8, AT3G13280, AT4G24050, AT1G32020, NAC103, SYN4, AT4G28920, AUR2, AtIPCS3, RIC10, NAC060, HIPP27, AT4G23720, OFP1,
AT2G24380, NAC052, HCT, AT1G56670, AT5G27370, RGXT2, AT2G40450, GulLO6, AT3G13000, AT5G16235, AT5G66940, AT3G02100, AT4G16745, AT2G10670, EXO70F1, AT1G04790, AT5G35205, YAB2, AT2G18780, AT1G15490, AT4G16680, AT1G70518, NP1, AT4G05630, AT5G10710,
AT2G12000, AT1G76580, AT1G47860, AGD5, PMSR3, COBL11, AT1G03270, AT5G07310, AT5G58120, AT5G15070, AT3G49950, MGT2, SPL14, VHA-A3, AT2G20620, AT2G18860, SEP2, AT3G19910, AT1G21010, FAH2, SUS1, PEX11C, ANT1, AT1G63100, AT1G73130,
AGL14, AT4G27657, PAD4, CPB, AT3G51190, AT3G13882, AT5G02170, PUB8, MRLK, AT3G21950, AT1G74360, AT1G31720, AGC1.5, AT4G34380, AT4G20230, AT3G45770, PRS, AT5G43820, AT1G03710, AT2G27790, FER2, UPL7, AT5G38050, AT3G58590, CFM3B,
UNE16, AT1G41855, P5CS2, UBP5, AT3G15740, AT5G46020, NAMT1, AT5G28535, AT3G19360, AMS, HTB2, AT3G10845, AT5G02830, REV3, AT2G16367, AT1G80325, AT2G20724, AT5G45720, AT1G53050, AT1G25300, AT4G04940, AT5G43030, PUM19, AT2G44830, WIP3,
UBC22, AT3G57480, AT3G05940, AT3G63233, RBP31, AT1G29715, DAZ1, AT1G30757, AHL19, AT5G06490, MPK7, RABG3E, AT2G06235, TRFL2, AT4G38560, AT5G41050, AGP40, AT1G56180, NRPA2, AT3G08820, MYB84, PM-ANT, AT4G15710, AT5G51730, VHP2;2,
AT1G06880, MYB0, CESA6, AT2G16880, AT4G31340, AT1G22930, UMAMIT30, AT5G65920, LPP3, HYP1, AT1G80220, GRF10, AT4G11310, AT1G71710, AT5G37550, VGT1, AT1G05330, AT5G45560, AT1G63070, AT1G49220, PUCHI, AT5G58110, BEE1, SR1, PI,
AT3G28140, AT5G03870, AT1G04500, AT4G18300, NF-YC8, RAD50, AT5G46150, EXO70B1, AT3G20010, AT1G57775, AT3G16230, AT3G04040, KASI, CYP705A19, AT2G16535, UBP3, AT1G53440, TGA10, DEX1, TPPH, LPA19, YUC2, AT3G06530, TBL26, SMO2-2,
AT4G07820, AT1G09650, AT3G17080, AT5G23680, MYB40, OVA4, SRS4, RPL5B, AT3G12020, AT3G27210, BPC7, GBSS1, AT3G24615, AT4G37850, ACC1, AT5G23890, AT4G01780, VGDH2, CRF10, PAD3, AT2G36240, AT2G39020, AT1G01630, AT3G32021, AT2G36580,
SOS2, RPF1, HMA3, MOM, ATC, AT5G43660, NFD6, AT2G07330, AT3G25014, CYP708A3, AT3G30839, AT2G45340, MEF18, RLP25, AT3G29260, AT4G13918, AT5G07322, SLAH2, AT4G32630, AT4G00651, AT3G56060, AT3G29570, AT1G34520, ILL3, AT4G35380,
ASP3, AT4G02400, AT5G51780, AT1G26170, AT2G41960, GCS1, AT3G27027, AT3G48200, AT4G14819, ABCG28, AT1G05280, OCT1, AT3G15180, p24beta2, AT4G12980, MIR157c, ROC3, Phox1, AT2G12010, AT2G38420, ACD32.1, AT3G61198, AT5G49050, AT2G02050, AT3G47560,
MLH1, AT3G07190, SIM, AT2G12900, BXL1, AT5G23535, AT5G57770, AT3G13277, OPR2, AT1G77540, AT5G17900, AT5G04380, QQS, AT4G00780, DELTA-OAT, NRT2:1, RLP29, AT3G11120, AT2G33640, MGP, AT4G03920, ENOC, AT5G41760, HSL1, AT3G11180,
AT3G52330, AT5G62460, AT1G76630, AT3G24715, DL1C, AT2G20616, CYP96A10, IRX12, TPPC, NTRB, SHP1, AT5G26160, AT4G33040, MTR4, AT1G75900, AT3G48195, PID2, AT1G61255, AT5G55070, AT1G08340, AK3, GH3.1, AT1G27420, AT5G38180, AT2G05970,
AT5G02650, LSM6A, ABCG38, AT1G33470, AT5G27850, SPL11, PDCB4, AT5G49334, AT2G01250, CMPG1, AT3G04550, AT5G49770, emb2738, AT5G06470, AT1G01800, TASIR-ARF, AT4G36080, AT5G42440, RRG, AT1G21510, AT3G25850, AT3G14710, AT3G04750, PUT2, SBT3.3,
SEC1A, AT4G04315, AT1G33910, AT2G35050, AT1G06370, AT1G21670, AT3G49051, RBOHB, MIR822, AT1G73430, LUT2, AT1G61830, AT1G35840, AT2G19130, PEN2, AT1G24159, PLSP1, BCAT4, WRKY27, SPPL3, ARFB1C, AT4G33080, AT1G64065, AT3G24360, AT3G54000,
AT4G17150, CAD5, AT5G27035, PPD5, GDPD3, SUS3, LBD9, RLM3, PRMT4A, AT3G56930, CID7, PLC1, MAKR5, GPX6, HRS1, AT4G21620, SK5, AT2G06000, AT1G04390, CYP71B22, LHCB4.1, AT4G18260, AT3G46810, CYN, AT4G33620,
AT1G17145, ORC3, MCM3, AT1G24430, AT4G04632, CHX17, AT1G57580, AT3G06710, AT1G14270, UCNL, AT3G43840, AT5G19190, AT1G15740, AT3G42646, scpl46, AT5G59110, AT3G16850, AT2G36325, AT4G28770, AT5G51055, MSRB8, MYB26, HDA6, AT3G05160, CIPK23,
AT3G52870, Tic20-I, AT2G37950, CYP86A1, AT1G70505, AT3G45690, MUM4, AT5G38310, AT1G10588, AT4G10270, AT5G52800, AT3G15120, MIR396b, AP2, AT4G34588, AT1G14580, AT2G42150, CHX18, LTP, AT5G25300, TNO1, PEP, AT1G70360, HB-8, SMB,
AT2G04852, AT2G25605, AT1G26160, AT1G15030, AT5G49140, AT3G42353, AT1G30320, NAP57, AT3G30713, AT2G23210, AT3G45250, AT2G25970, SHA, AT4G03370, ERF15, AT3G56030, AT5G41060, AT5G16090, AT5G45360, AT5G45730, VEL2, GBF4, AT2G45540, AT5G37490, AT1G70220,
AT1G67900, GH9C2, AT5G02430, AT1G69680, SULTR2;1, RMI1, AMSH3, AT4G38890, AT3G26782, GRP9, EXPA15, AT4G30410, AT3G54440, scpl10, ARL2, AT4G12680, GSO1, AT3G04170, AT5G11570, AT5G06750, AT1G36925, SAUR9, CSLC6, TFL2, AT3G59660,
AT5G13610, AT5G11780, AT5G01790, AT2G27130, AAE13, SNL4, ChlAKR, RGL3, AT4G16030, AT3G07840, TAS1A, AT2G25910, AT1G78070, AT3G54290, AT5G43640, AT5G24200, AT5G24450, AT5G35200, MLO15, AT3G59510, WNK7, HAM3, AT1G71015, AT1G60900, APG1,
AT3G48860, AT4G30845, AT2G25720, PTAC4, AT1G30755, AT4G13840, TAF5, MOT1, PAD2, AT4G29750, PAO5, WRKY34, AT5G16930, AT3G14855, AT4G17590, GNL1, AT1G48090, AT1G69300, ATS1, AT3G04600, AT3G18600, AT5G48790, CORI3, MIR852, ABCC14,
AT3G15585, NRT2.4, emb2386, SPPL4, AT1G67328, PBA1, AT1G64628, GPAT1, AT5G58090, AT1G03100, AT2G13542, AT3G28110, AT1G71780, AT4G33810, AT1G43030, AT5G17580, AT1G17090, AT4G24600, AT1G69210, PSD1, AT5G49301, DMR6, AT5G10110, AT1G78750, AT1G49570,
AT5G27230, AT3G46950, AT1G77280, NTRC, AT3G14100, HY5, AT5G45570, AT5G53070, ENODL21, RAD52-1, SMAP1, BON3, PRMT6, HO3, AT5G67411, AT5G42670, AT1G24267, BG5, AT4G26940, BAS, dNK, AT1G20230, AT3G60520, AT3G28520, CRT1b,
LOG3, AtNug2, IREG2, EICBP.B, AT1G20690, MYB4R1, AT1G19860, AT1G07020, AT5G39990, AT1G18270, AT2G19582, AT5G61910, AT5G49060, AT5G22860, FZF, AT5G47020, AT1G33900, EMB3142, ERD4, AT2G15020, cwINV4, AT1G61065, GATA4, AT1G23700, RS2Z33,
AT1G10890, WRKY67, AT3G62370, SIG2, ABCG19, TPR7, sks3, AT1G67950, AT1G74350, RPK2, AT3G01030, RGLG3, ARF2, ALATS, LTO1, BGAL16, AT1G24068, AT4G32790, AT3G10020, AT5G44630, AT5G04120, GPAT6, AT1G74940, MPK12, AT1G70120,
AT2G39710, AT4G25315, BGLU6, ENDO5, AT5G44080, AT4G31260, AT5G59840, AT5G08450, AT4G39235, AT3G01961, AT1G02040, AT2G11950, AT5G53050, AT1G70160, AT1G41760, AT2G41470, AT5G33254, ROC1, AT4G23680, AT1G24310, AT2G40720, RDR2, NBR1, SD1-29, AT2G07280,
AT1G64310, WNK4, AT3G41979, AT4G03710, DET1, OASB, AT4G08580, AT3G13525, AT5G54890, GolS1, PRT6, AT1G63640, G6PD4, AT1G36395, PRE5, AT4G17960, RALFL20, AT1G52710, AT1G76800, ROP10, AT3G02860, ABCB4, AT1G24220, AT1G69150, AT3G08660
